# Progenitor cell, Skeletal muscle

Organism: Homo sapiens
Source: CellMarker 2.0
Tissue: Skeletal muscle
Condition: normal

Marker genes (1):
- PAX7 (paired box 7): experiment (PMID 32396864)

Cell Ontology: CL:0011026
Papers: A Human Skeletal Muscle Atlas Identifies the Trajectories of Stem and Progenitor Cells across Development and from Human Pluripotent Stem Cells. Cell stem cell 2020 (PMID 32396864)
